Organism: Drosophila melanogaster
Source: Alliance of Genome Resources curated wild-type expression

Genes expressed here (119):
- Aatf (Apoptosis antagonizing transcription factor): (embryonic stage 6, RNA in situ); (embryonic stage 4, RNA in situ); 1 more
- Abd-B (Abdominal B): (embryonic stage 4, RNA in situ); (embryonic stage 6, RNA in situ); 1 more
- Adar (Adenosine deaminase acting on RNA): (embryonic stage 8, RNA in situ) PMID:19720447; (embryonic stage 6, RNA in situ) PMID:19720447; 1 more
- Adk3 (Adenosine kinase 3): (embryonic stage 5, in situ reporter) PMID:15128669; (embryonic stage 5, RNA in situ) PMID:15128669
- Ama (Amalgam): (embryonic stage 5, RNA in situ); (embryonic stage 4, RNA in situ); 1 more
- atos (atossa): (embryonic stage 4, RNA in situ); (embryonic stage 5, RNA in situ); 1 more
- be (ben): (embryonic stage 5, RNA in situ) PMID:8816799
- bou (boudin): (embryonic stage 6, RNA in situ); (embryonic stage 4, RNA in situ); 1 more
- brat (brain tumor): (embryonic stage 5, RNA in situ); (embryonic stage 6, RNA in situ); 1 more
- btsz (bitesize): (embryonic stage 5, RNA in situ); (embryonic stage 6, RNA in situ); 1 more
- CadN (Cadherin-N): (embryonic stage 5, RNA in situ) PMID:8816799
- CG10479 (uncharacterized protein): (embryonic stage 5, RNA in situ); (embryonic stage 4, RNA in situ); 1 more
- CG12730 (uncharacterized protein): (embryonic stage 5, RNA in situ); (embryonic stage 6, RNA in situ); 1 more
- CG13607 (uncharacterized protein): (embryonic stage 4, RNA in situ); (embryonic stage 5, RNA in situ); 1 more
- CG13912 (uncharacterized protein): (embryonic stage 5, RNA in situ); (embryonic stage 6, RNA in situ); 1 more
- CG15628 (uncharacterized protein): (embryonic stage 6, RNA in situ); (embryonic stage 5, RNA in situ); 1 more
- CG3036 (uncharacterized protein): (embryonic stage 6, RNA in situ); (embryonic stage 4, RNA in situ); 1 more
- CG31909 (uncharacterized protein): (embryonic stage 5, RNA in situ); (embryonic stage 6, RNA in situ); 1 more
- CG32982 (uncharacterized protein): (embryonic stage 5, RNA in situ); (embryonic stage 6, RNA in situ); 1 more
- CG43800 (uncharacterized protein): (embryonic stage 4, RNA in situ); (embryonic stage 6, RNA in situ); 1 more
- CG6398 (uncharacterized protein): (embryonic stage 6, RNA in situ); (embryonic stage 5, RNA in situ); 1 more
- CG7800 (uncharacterized protein): (embryonic stage 6, RNA in situ); (embryonic stage 5, RNA in situ); 1 more
- CG8001 (uncharacterized protein): (embryonic stage 6, RNA in situ); (embryonic stage 4, RNA in situ); 1 more
- CG8788 (uncharacterized protein): (embryonic stage 5, RNA in situ); (embryonic stage 4, RNA in situ); 1 more
- chif (chiffon): (embryonic stage 6, RNA in situ); (embryonic stage 5, RNA in situ); 1 more
- chn (charlatan): (embryonic stage 5, RNA in situ); (embryonic stage 6, RNA in situ); 1 more
- CycE (Cyclin E): (embryonic stage 6, RNA in situ); (embryonic stage 5, RNA in situ); 1 more
- Cyp310a1 (Cytochrome P450 310a1): (embryonic stage 5, RNA in situ); (embryonic stage 6, RNA in situ); 2 more
- danr (distal antenna-related): (embryonic stage 4, RNA in situ); (embryonic stage 6, RNA in situ); 1 more
- Dph1 (Diphthamide biosynthesis 1): (embryonic stage 6, RNA in situ); (embryonic stage 4, RNA in situ); 1 more
- E(spl)m8-HLH (Enhancer of split m8, helix-loop-helix): (blastoderm stage, in situ reporter) PMID:7600959
- Egfr (Epidermal growth factor receptor): (embryonic stage 6, RNA in situ); (embryonic stage 5, RNA in situ); 1 more
- egg (eggless): (embryonic stage 5, RNA in situ); (embryonic stage 4, RNA in situ); 1 more
- en (engrailed): (embryonic stage 4, RNA in situ); (embryonic stage 5, RNA in situ); 1 more
- eve (even skipped): (embryonic stage 5, RNA in situ); (embryonic stage 6, RNA in situ); 1 more
- exd (extradenticle): (embryonic stage 5, RNA in situ); (embryonic stage 4, RNA in situ); 1 more
- fj (four-jointed): (embryonic stage 4, RNA in situ); (embryonic stage 6, RNA in situ); 1 more
- fz2 (frizzled 2): (embryonic stage 5, RNA in situ); (embryonic stage 4, RNA in situ); 1 more
- galectin (galectin): (embryonic stage 7, northern) PMID:11809773; (embryonic stage 6, northern) PMID:11809773
- Gbs-70E (Glycogen binding subunit 70E): (embryonic stage 4, RNA in situ); (embryonic stage 6, RNA in situ); 1 more
- GEFmeso: (embryonic stage 4, RNA in situ); (embryonic stage 5, RNA in situ); 2 more
- gt (giant): (embryonic stage 5, RNA in situ); (embryonic stage 4, RNA in situ); 1 more
- HLH54F (HLH54F): (embryonic stage 4, RNA in situ); (embryonic stage 6, RNA in situ); 1 more
- hll (heimdall): (embryonic stage 5, RNA in situ) PMID:8816799; (embryonic stage 6, transcript expression) PMID:28860209; 1 more
- how (held out wings): (embryonic stage 5, RNA in situ); (embryonic stage 6, in situ reporter) PMID:9169854; 7 more
- htl (heartless): (embryonic stage 5, RNA in situ); (embryonic stage 6, RNA in situ); 1 more
- if (inflated): (embryonic stage 6, RNA in situ) PMID:26321638; (embryonic stage 5, RNA in situ) PMID:26321638
- Ilp4 (Insulin-like peptide 4): (embryonic stage 7, RNA in situ) PMID:11250149; (embryonic stage 12, RNA in situ) PMID:11250149; 19 more
- Klp61F (Kinesin-like protein at 61F): (embryonic stage 6, RNA in situ) PMID:8227131
- kni (knirps): (embryonic stage 5, RNA in situ); (embryonic stage 4, RNA in situ); 1 more
- ktub (king tubby): (embryonic stage 4, RNA in situ); (embryonic stage 6, RNA in situ); 1 more
- ltl (larval translucida): (embryonic stage 5, RNA in situ); (embryonic stage 4, RNA in situ); 2 more
- mael (maelstrom): (embryonic stage 4, RNA in situ); (embryonic stage 6, RNA in situ); 1 more
- Mcm2 (Minichromosome maintenance 2): (embryonic stage 4, RNA in situ); (embryonic stage 5, RNA in situ); 1 more
- Mdr49 (Multi drug resistance 49): (embryonic stage 4, RNA in situ); (embryonic stage 5, RNA in situ); 2 more
- Mef2 (Myocyte enhancer factor 2): (embryonic stage 5, RNA in situ) PMID:7605749
- Mes2 (Mesoderm-expressed 2): (embryonic stage 6, RNA in situ); (embryonic stage 5, RNA in situ) PMID:12464180; 2 more
- milt (milton): (embryonic stage 4, RNA in situ); (embryonic stage 6, RNA in situ); 1 more
- mir-1 (mir-1 stem loop): (embryonic stage 5, RNA in situ) PMID:16166373
- mri (mrityu): (embryonic stage 5, RNA in situ) PMID:17486548; (embryonic stage 6, RNA in situ) PMID:17486548
- MsrA (Methionine sulfoxide reductase A): (embryonic stage 5, RNA in situ); (embryonic stage 6, RNA in situ); 1 more
- Naa40 (N(alpha)-acetyltransferase 40): (embryonic stage 5, RNA in situ); (embryonic stage 4, RNA in situ); 1 more
- Nak (Numb-associated kinase): (embryonic stage 5, RNA in situ); (embryonic stage 4, RNA in situ); 1 more
- ND-15 (NADH dehydrogenase (ubiquinone) 15 kDa subunit): (embryonic stage 6, RNA in situ); (embryonic stage 5, RNA in situ); 1 more
- Ndae1 (Na[+]-driven anion exchanger 1): (embryonic stage 4, RNA in situ); (embryonic stage 5, RNA in situ); 1 more
- Nek2 (Nek2): (embryonic stage 5, RNA in situ); (embryonic stage 6, RNA in situ); 1 more
- NetA (Netrin-A): (embryonic stage 5, RNA in situ); (embryonic stage 4, RNA in situ); 2 more
- NetB (Netrin-B): (embryonic stage 5, RNA in situ); (embryonic stage 8, RNA in situ) PMID:8780645; 2 more
- neur (neuralized): (embryonic stage 6, RNA in situ); (embryonic stage 5, RNA in situ); 1 more
- Nrt (Neurotactin): (embryonic stage 6, RNA in situ); (embryonic stage 4, RNA in situ); 1 more
- odd (odd skipped): (embryonic stage 5, RNA in situ); (embryonic stage 6, RNA in situ); 1 more
- opa (odd paired): (embryonic stage 4, RNA in situ); (embryonic stage 5, RNA in situ); 1 more
- Pfrx (6-phosphofructo-2-kinase): (embryonic stage 4, RNA in situ); (embryonic stage 5, RNA in situ); 1 more
- Phm (Peptidylglycine-alpha-hydroxylating monooxygenase): (embryonic stage 5, in situ reporter) PMID:15128669; (embryonic stage 5, RNA in situ) PMID:15128669
- phtm (phantom): (embryonic stage 5, RNA in situ); (embryonic stage 4, RNA in situ); 1 more
- Phyhd1 (Phytanoyl-CoA dioxygenase domain containing 1): (embryonic stage 6, RNA in situ) PMID:28860209; (embryonic stage 6, transcript expression) PMID:28860209
- Pka-C3 (Protein kinase, cAMP-dependent, catalytic subunit 3): (embryonic stage 6, RNA in situ); (embryonic stage 5, RNA in situ); 1 more
- pkm (Pinkman): (embryonic stage 5, RNA in situ); (embryonic stage 4, RNA in situ); 1 more
- PolE4 (DNA polymerase epsilon subunit 4): (gastrula stage, RNA in situ) PMID:12464180; (embryonic stage 4, RNA in situ); 4 more
- pont (pontin): (embryonic stage 5, RNA in situ) PMID:11080158
- RanGAP (Ran GTPase activating protein): (embryonic stage 4, RNA in situ); (embryonic stage 6, RNA in situ); 1 more
- RapGAP1 (Rap GTPase activating protein 1): (embryonic stage 4, RNA in situ); (embryonic stage 6, RNA in situ); 1 more
- rept (reptin): (embryonic stage 5, RNA in situ) PMID:11080158
- RhoGAP71E (Rho GTPase activating protein at 71E): (embryonic stage 4, RNA in situ); (embryonic stage 6, RNA in situ); 1 more
- RhoL (Rho-like): (embryonic stage 5, RNA in situ) PMID:8816799; (embryonic stage 5, RNA in situ) PMID:12464180
- Rnp4F (RNA-binding protein 4F): (embryonic stage 6, immunohistochemistry) PMID:17582706
- RnrS (Ribonucleoside diphosphate reductase small subunit): (embryonic stage 5, RNA in situ); (embryonic stage 4, RNA in situ); 1 more
- row (relative of woc): (embryonic stage 4, RNA in situ); (embryonic stage 6, RNA in situ); 1 more
- run (runt): (embryonic stage 4, RNA in situ); (embryonic stage 6, RNA in situ); 1 more
- ry (rosy): (embryonic stage 6, RNA in situ); (embryonic stage 5, RNA in situ); 1 more
- sala (spalt-adjacent): (embryonic stage 5, RNA in situ); (embryonic stage 6, RNA in situ); 1 more
- Septin2 (Septin 2): (embryonic stage 5, RNA in situ); (embryonic stage 6, RNA in situ); 1 more
- Septin5 (Septin 5): (embryonic stage 4, RNA in situ); (embryonic stage 5, RNA in situ); 1 more
- Shrm (Shroom): (embryonic stage 4, RNA in situ); (embryonic stage 6, RNA in situ); 1 more
- slim (scruin like at the midline): (embryonic stage 6, RNA in situ); (embryonic stage 5, RNA in situ); 1 more
- slp1 (sloppy paired 1): (embryonic stage 5, RNA in situ); (embryonic stage 6, RNA in situ); 1 more
- sna (snail): (embryonic stage 6, transcript expression) PMID:28860209; (embryonic cycle 14, RNA in situ) PMID:1644293; 7 more
- SNCF (SoxNeuro Co-Factor): (embryonic stage 4, RNA in situ); (embryonic stage 6, RNA in situ); 1 more
- SppL (Signal peptide peptidase-like): (embryonic stage 10, RNA in situ) PMID:22439002; (embryonic stage 12, RNA in situ) PMID:22439002; 5 more
- sprt (sprite): (embryonic stage 4, RNA in situ); (embryonic stage 6, RNA in situ); 1 more
- Sry-beta (Serendipity beta): (embryonic stage 6, RNA in situ); (embryonic stage 4, RNA in situ); 1 more
- step (steppke): (embryonic stage 5, RNA in situ); (embryonic stage 4, RNA in situ); 1 more
- stumps (stumps): (embryonic stage 5, RNA in situ) PMID:8816799; (embryonic stage 4, RNA in situ); 5 more
- T48 (Transcript 48): (embryonic stage 5, RNA in situ) PMID:1979146
- TfIIFalpha (Transcription factor IIFalpha): (embryonic stage 6, RNA in situ); (embryonic stage 5, RNA in situ); 1 more
- tin (tinman): (embryonic stage 6, RNA in situ); (embryonic stage 5, RNA in situ); 1 more
- tkv (thickveins): (embryonic stage 5, RNA in situ); (embryonic stage 6, RNA in situ); 1 more
- tmod (tropomodulin): (embryonic stage 4, RNA in situ); (embryonic stage 5, RNA in situ); 1 more
- Traf4 (TNF-receptor-associated factor 4): (embryonic stage 6, RNA in situ) PMID:21986496; (embryonic stage 4, RNA in situ); 3 more
- Trm7-32 (tRNA methyltransferase 7-32): (embryonic stage 5, RNA in situ); (embryonic stage 6, RNA in situ); 1 more
- trx (trithorax): (embryonic stage 5, RNA in situ) PMID:8541210; (embryonic stage 5, RNA in situ) PMID:7924996
- twi (twist): (embryonic stage 4, RNA in situ) PMID:12231629; (embryonic stage 4, in situ reporter) PMID:1648449; 6 more
- Ubx (Ultrabithorax): (embryonic stage 6, RNA in situ); (embryonic stage 4, RNA in situ); 1 more
- unc-5 (unc-5): (embryonic stage 5, RNA in situ) PMID:11719202; (embryonic stage 4, RNA in situ) PMID:11719202
- VepD (Ventrally-expressed protein D): (embryonic stage 5, RNA in situ) PMID:8816799
- Wee1 (Wee1 kinase): (embryonic stage 7, RNA in situ) PMID:8573790
- wg (wingless): (embryonic stage 4, RNA in situ); (embryonic stage 5, RNA in situ); 1 more
- wgn (wengen): (embryonic stage 6, RNA in situ); (embryonic stage 4, RNA in situ); 1 more
- zfh1 (Zn finger homeodomain 1): (embryonic stage 4, RNA in situ); (embryonic stage 6, RNA in situ); 1 more

Further genes annotated to more specific terms (53):
- ACOX1 (acyl-CoA oxidase 1)
- Aldh (Aldehyde dehydrogenase)
- Alh (Alhambra)
- Alp1 (Alkaline phosphatase 1)
- aos (argos)
- ara (araucan)
- Asph (Aspartyl beta-hydroxylase)
- CBP (sarcoplasmic calcium-binding protein)
- Ccdc85 (Ccdc85)
- CG10283 (uncharacterized protein)
- CG12177 (uncharacterized protein)
- CG2865 (uncharacterized protein)
- chrb (charybde)
- Cpr49Ac (Cuticular protein 49Ac)
- CR18166 (pseudo)
- Desat1 (Desaturase 1)
- Dfd (Deformed)
- Diap1 (Death-associated inhibitor of apoptosis 1)
- dpn (deadpan)
- eIF3j (eukaryotic translation initiation factor 3 subunit j)
- Fbxl7 (F-box and leucine-rich repeat protein 7)
- fd19B (forkhead domain 19B)
- fok (fledgling of Klp38B)
- FoxL1 (Forkhead box L1)
- ftz (fushi tarazu)
- gcm (glial cells missing)
- gcm2 (gcm2)
- GlcAT-P (Glucuronyltransferase P)
- grim (grim)
- gukh (GUK-holder)
- hyx (hyrax)
- insc (inscuteable)
- kn (knot)
- knrl (knirps-like)
- l(3)neo38 (lethal (3) neo38)
- MESR3 (Misexpression suppressor of ras 3)
- Myc (Myc)
- net (net)
- numb (numb)
- path (pathetic)
- prd (paired)
- pxb (pxb)
- Rab8 (Rab8)
- RalGPS (Ral GEF with PH domain and SH3 binding motif)
- Rel (Relish)
- Rrp1 (Recombination repair protein 1)
- shep (alan shepard)
- tsh (teashirt)
- Tsp (Thrombospondin)
- vls (valois)
- vvl (ventral veins lacking)
- wntD (wnt inhibitor of Dorsal)
- Xpc (Xeroderma pigmentosum, complementation group C)

Structure: mesoderm anlage
Contiguous region of early embryonic cells that will invaginate to form the mesoderm during gastrulation (Campos-Ortega and Hartenstein, 1997).
Identifier: FBbt:00000104
Parent terms: is a developing embryonic structure; is a anlage
Child terms with annotated genes: trunk mesoderm anlage (73); head mesoderm anlage (65)
